Organism: Drosophila melanogaster
Source: FlyBase phenotype annotations (phenotypic class, or the anatomical structure affected)

Genes whose perturbation gives this phenotype (1):
- Cdk1 (Cyclin-dependent kinase 1): Cdk1<AF.hs> PMID:16107480

Phenotype: secondary spermatogonium
Male germline cell during its first 4 mitoses. The end result of these mitotic divisions is a cyst of 16 primary spermatocytes.
Identifier: FBbt:00005260
Parent terms: is a spermatogonium
